# IgG binding

Organism: Macaca mulatta
Source: Gene Ontology annotations
Aspect: molecular function
Evidence codes: IBA biological aspect of ancestor; IEA electronic annotation

Binding to an immunoglobulin of an IgG isotype.

Genes annotated directly (2):
- FCGR1A (Fc gamma receptor Ia): enables, IBA
- FCGR2A (Fc gamma receptor IIa): enables, IBA

Genes annotated directly: enables, IEA (4):
- C1QC (complement C1q C chain)
- FCER1G (Fc epsilon receptor Ig)
- PIP (prolactin induced protein)
- UMOD (uromodulin)

Identifier: GO:0019864
Parent terms: is a immunoglobulin binding
